NR3C1 (nuclear receptor subfamily 3 group C member 1) (part 3 of 5)
Homo sapiens, TFLink, small- and large-scale evidence

Targets, continued:
IRF8, IRF9, IRGM, IRGQ, IRS1, IRS2, IRS4, IRX2, IRX2-DT, IRX3, IRX4, IRX5, IRX6, ISCA1, ISCA2, ISCU, ISG15, ISG20, ISG20L2, ISL1, ISL2, ISLR, ISLR2, ISM1, ISM2,
ISOC1, ISOC2, IST1, ISX, ISY1, ISYNA1, ITCH, ITFG1, ITFG2, ITGA1, ITGA10, ITGA11, ITGA2, ITGA2B, ITGA3, ITGA4, ITGA5, ITGA6, ITGA7, ITGA8, ITGA9, ITGAD, ITGAE, ITGAL, ITGAM,
ITGAV, ITGAX, ITGB1, ITGB1BP1, ITGB1BP2, ITGB2, ITGB3, ITGB3BP, ITGB4, ITGB5, ITGB6, ITGB7, ITGB8, ITGBL1, ITIH1, ITIH3, ITIH4, ITIH5, ITK, ITLN2, ITM2B, ITM2C, ITPA, ITPK1, ITPKA,
ITPKB, ITPKC, ITPR1, ITPR2, ITPR3, ITPRID1, ITPRID2, ITPRIP, ITPRIPL2, ITSN1, ITSN2, IVD, IVL, IVNS1ABP, IWS1, IYD, IZUMO1, IZUMO2, IZUMO4, JADE1, JADE2, JADE3, JAG1, JAG2, JAGN1,
JAK1, JAK2, JAK3, JAKMIP1, JAKMIP2, JAKMIP3, JAM2, JAM3, JARID2, JAZF1, JCAD, JCHAIN, JDP2, JKAMP, JMJD1C, JMJD4, JMJD6, JMJD7, JMJD8, JMY, JOSD1, JOSD2, JPH1, JPH2, JPH4,
JPT1, JPT2, JRK, JRKL, JSRP1, JTB, JUN, JUNB, JUND, JUP, KALRN, KANK1, KANK2, KANK3, KANK4, KANSL1, KANSL1L, KANSL2, KANSL3, KANTR, KARS1, KASH5, KAT14, KAT2A, KAT2B,
KAT5, KAT6A, KAT6B, KAT7, KAT8, KATNA1, KATNAL1, KATNAL2, KATNB1, KATNBL1, KATNIP, KAZALD1, KAZN, KBTBD11, KBTBD12, KBTBD13, KBTBD2, KBTBD3, KBTBD4, KBTBD6, KBTBD7, KBTBD8, KCMF1, KCNA2, KCNA3,
KCNA5, KCNA6, KCNA7, KCNAB1, KCNAB2, KCNAB3, KCNB1, KCNB2, KCNC1, KCNC3, KCNC4, KCND1, KCND2, KCND3, KCNE1, KCNE2, KCNE3, KCNF1, KCNG1, KCNG2, KCNG3, KCNG4, KCNH1, KCNH2, KCNH3,
KCNH4, KCNH5, KCNH6, KCNH8, KCNIP1, KCNIP2, KCNIP3, KCNIP4, KCNJ1, KCNJ10, KCNJ11, KCNJ12, KCNJ13, KCNJ15, KCNJ16, KCNJ2, KCNJ3, KCNJ4, KCNJ5, KCNJ5-AS1, KCNJ6, KCNJ8, KCNK1, KCNK12, KCNK15,
KCNK17, KCNK2, KCNK3, KCNK4, KCNK5, KCNK6, KCNK7, KCNK9, KCNMA1, KCNMB2, KCNMB3, KCNMB4, KCNN1, KCNN2, KCNN3, KCNN4, KCNQ1, KCNQ2, KCNQ3, KCNQ4, KCNQ5, KCNRG, KCNS2, KCNS3, KCNT1,
KCNT2, KCNV1, KCTD1, KCTD10, KCTD11, KCTD12, KCTD13, KCTD14, KCTD15, KCTD16, KCTD17, KCTD18, KCTD19, KCTD2, KCTD20, KCTD21, KCTD3, KCTD4, KCTD5, KCTD6, KCTD7, KCTD8, KCTD9, KDELR1, KDELR2,
KDELR3, KDF1, KDM1A, KDM1B, KDM2A, KDM2B, KDM3A, KDM3B, KDM4A, KDM4B, KDM4C, KDM4D, KDM4F, KDM5A, KDM5B, KDM5C, KDM5D, KDM6A, KDM6B, KDM7A, KDM8, KDR, KDSR, KEAP1, KEL,
KGD4, KHDC1, KHDC4, KHDRBS1, KHDRBS3, KHK, KHNYN, KHSRP, KIAA0040, KIAA0232, KIAA0319, KIAA0319L, KIAA0408, KIAA0513, KIAA0586, KIAA0753, KIAA0825, KIAA0930, KIAA1143, KIAA1191, KIAA1210, KIAA1217, KIAA1328, KIAA1549, KIAA1586,
KIAA1614, KIAA1671, KIAA1755, KIAA1958, KIAA2012, KIAA2013, KICS2, KIDINS220, KIF11, KIF12, KIF13A, KIF13B, KIF14, KIF15, KIF16B, KIF17, KIF18A, KIF18B, KIF1A, KIF1B, KIF1C, KIF20A, KIF20B, KIF21A, KIF21B,
KIF22, KIF23, KIF25, KIF26A, KIF26B, KIF27, KIF2A, KIF2C, KIF3A, KIF3B, KIF3C, KIF4A, KIF5A, KIF5B, KIF5C, KIF6, KIF7, KIF9, KIFAP3, KIFBP, KIFC1, KIFC2, KIFC3, KIN, KIR3DL2,
KIRREL1, KIRREL2, KIRREL3, KIT, KITLG, KIZ, KL, KLC1, KLC2, KLC4, KLF1, KLF10, KLF11, KLF13, KLF14, KLF15, KLF16, KLF2, KLF3, KLF4, KLF5, KLF6, KLF7, KLF9, KLHDC1,
KLHDC10, KLHDC2, KLHDC3, KLHDC4, KLHDC7A, KLHDC8A, KLHDC8B, KLHDC9, KLHL10, KLHL11, KLHL12, KLHL13, KLHL14, KLHL17, KLHL18, KLHL2, KLHL20, KLHL21, KLHL22, KLHL23, KLHL24, KLHL25, KLHL26, KLHL27, KLHL28,
KLHL29, KLHL3, KLHL30, KLHL31, KLHL32, KLHL33, KLHL35, KLHL36, KLHL38, KLHL4, KLHL40, KLHL41, KLHL42, KLHL5, KLHL6, KLHL7, KLHL8, KLHL9, KLK1, KLK10, KLK11, KLK2, KLK3, KLK6, KLK8,
KLK9, KLKB1, KLLN, KLRB1, KLRC1, KLRC2, KLRC4, KLRC4-KLRK1, KLRD1, KLRF1, KLRF2, KLRG1, KLRG2, KLRK1, KMO, KMT2A, KMT2B, KMT2C, KMT2D, KMT2E, KMT5A, KMT5B, KMT5C, KNDC1, KNL1,
KNOP1, KNSTRN, KNTC1, KPNA1, KPNA2, KPNA3, KPNA4, KPNA5, KPNA6, KPNA7, KPNB1, KPTN, KRABD1, KRABD2, KRABD3, KRABD4, KRABD5, KRAS, KRCC1, KREMEN1, KREMEN2, KRI1, KRIT1, KRR1, KRT10,
KRT10-AS1, KRT13, KRT15, KRT16, KRT17, KRT18, KRT19, KRT2, KRT222, KRT23, KRT24, KRT26, KRT28, KRT3, KRT33B, KRT34, KRT35, KRT36, KRT37, KRT4, KRT5, KRT6A, KRT7, KRT77, KRT8,
KRT80, KRT81, KRT84, KRT86, KRTAP1-1, KRTAP1-5, KRTAP10-2, KRTAP10-6, KRTAP11-1, KRTAP12-2, KRTAP12-3, KRTAP13-2, KRTAP17-1, KRTAP2-1, KRTAP2-2, KRTAP2-3, KRTAP2-4, KRTAP20-4, KRTAP21-3, KRTAP22-1, KRTAP23-1, KRTAP27-1, KRTAP3-1, KRTAP3-3, KRTAP4-1,
KRTAP4-12, KRTAP4-3, KRTAP4-5, KRTAP4-6, KRTAP4-7, KRTAP4-8, KRTAP4-9, KRTAP5-10, KRTAP5-11, KRTAP5-5, KRTAP9-2, KRTAP9-6, KRTCAP2, KRTCAP3, KRTDAP, KSR1, KSR2, KTI12, KTN1, KXD1, KY, KYAT1, KYAT3, KYNU, L2HGDH,
L3HYPDH, L3MBTL1, L3MBTL2, L3MBTL3, LACC1, LACTB, LACTB2, LAD1, LAG3, LAGE3, LAIR1, LAIR2, LALBA, LAMA1, LAMA2, LAMA3, LAMA4, LAMA5, LAMB1, LAMB2, LAMB3, LAMB4, LAMC1, LAMC2, LAMC3,
LAMP1, LAMP2, LAMP3, LAMTOR1, LAMTOR2, LAMTOR3, LAMTOR4, LAMTOR5, LANCL1, LANCL2, LAP3, LAPTM4A, LAPTM4B, LAPTM5, LARGE1, LARGE2, LARP1, LARP1B, LARP4, LARP4B, LARP6, LARP7, LARS1, LARS2, LAS1L,
LASP1, LASP1NB, LAT2, LATS1, LATS2, LAX1, LAYN, LBH, LBHD1, LBP, LBR, LBX1, LBX2, LCA5, LCA5L, LCE1B, LCE1E, LCE3A, LCE3D, LCK, LCLAT1, LCMT1, LCMT2, LCN10, LCN12,
LCN15, LCN2, LCN6, LCN8, LCN9, LCNL1, LCOR, LCORL, LCP1, LCP2, LCTL, LDAF1, LDAH, LDB1, LDB2, LDB3, LDHA, LDHAL6A, LDHAL6B, LDHB, LDHC, LDHD, LDLR, LDLRAD1, LDLRAD2,
LDLRAD3, LDLRAD4, LDLRAP1, LDOC1, LEAP2, LECT2, LEF1, LEFTY1, LEKR1, LEMD1, LEMD2, LEMD3, LENEP, LENG1, LENG8, LEO1, LEPR, LEPROT, LEPROTL1, LETM1, LETM2, LETMD1, LFNG, LGALS1, LGALS3,
LGALS3BP, LGALS4, LGALS7, LGALS8, LGALS9, LGALSL, LGI1, LGI2, LGI3, LGI4, LGMN, LGR4, LGR5, LGR6, LGSN, LHB, LHCGR, LHFPL2, LHFPL3, LHFPL4, LHFPL5, LHFPL6, LHPP, LHX1, LHX2,
LHX3, LHX4, LHX6, LHX8, LHX9, LIAS, LIAT1, LIF, LIFR, LIG1, LIG3, LIG4, LILRA1, LILRA2, LILRA4, LILRB1, LILRB4, LIM2, LIMA1, LIMCH1, LIMD1, LIMD2, LIMK1, LIMK2, LIMS1,
LIMS2, LIN28A, LIN28B, LIN37, LIN52, LIN54, LIN7B, LIN7C, LIN9, LINC02693, LINC02694, LINC02961, LINC03040, LINC03041, LINC03043, LINGO1, LINGO3, LINS1, LIPA, LIPC, LIPE, LIPF, LIPG, LIPH, LIPM,
LIPT1, LIPT2, LITAF, LITAFD, LIX1, LIX1L, LLGL1, LLGL2, LLPH, LMAN1, LMAN1L, LMAN2, LMAN2L, LMBR1, LMBR1L, LMBRD1, LMBRD2, LMCD1, LMF1, LMF2, LMLN, LMNA, LMNB1, LMNB2, LMNTD1,
LMNTD2, LMO2, LMO3, LMO4, LMO7, LMOD1, LMOD2, LMTK1, LMTK2, LMTK3, LMX1B, LNP1, LNPEP, LNPK, LNX1, LNX2, LOC100505841, LOC102723971, LOC102724594, LOC112694756, LOC114841037, LOC400499, LOC402624, LOC441493, LOC645967,
LOC730098, LONP1, LONP2, LONRF1, LONRF3, LOX, LOXL1, LOXL2, LOXL3, LOXL4, LPAR1, LPAR2, LPAR5, LPAR6, LPCAT1, LPCAT3, LPCAT4, LPGAT1, LPIN1, LPIN2, LPIN3, LPL, LPO, LPP, LPXN,
LRAT, LRATD1, LRATD2, LRBA, LRCH1, LRCH2, LRCH3, LRCH4, LRFN2, LRFN3, LRFN4, LRFN5, LRG1, LRGUK, LRIF1, LRIG1, LRIG2, LRIG3, LRIT3, LRMDA, LRP1, LRP10, LRP11, LRP12, LRP2,
LRP2BP, LRP3, LRP4, LRP5, LRP5L, LRP6, LRP8, LRPAP1, LRPPRC, LRR1, LRRC1, LRRC10, LRRC10B, LRRC14, LRRC14B, LRRC15, LRRC17, LRRC2, LRRC20, LRRC23, LRRC24, LRRC25, LRRC26, LRRC27, LRRC28,
LRRC3, LRRC31, LRRC32, LRRC34, LRRC36, LRRC37A3, LRRC37B, LRRC38, LRRC3C, LRRC4, LRRC40, LRRC41, LRRC42, LRRC43, LRRC45, LRRC46, LRRC47, LRRC49, LRRC4C, LRRC52, LRRC53, LRRC56, LRRC57, LRRC58, LRRC59,
LRRC63, LRRC7, LRRC70, LRRC71, LRRC72, LRRC74A, LRRC74B, LRRC75A, LRRC75B, LRRC8A, LRRC8B, LRRC8C, LRRC8D, LRRC8E, LRRC9, LRRCC1, LRRD1, LRRFIP1, LRRFIP2, LRRIQ1, LRRIQ3, LRRK1, LRRK2, LRRN2, LRRN3,
LRRN4, LRRN4CL, LRRTM3, LRSAM1, LRTM1, LRTM3, LRTOMT, LRWD1, LSAMP, LSG1, LSM1, LSM10, LSM11, LSM12, LSM14A, LSM14B, LSM2, LSM3, LSM4, LSM5, LSM6, LSM7, LSM8, LSP1, LSR,
LSS, LST1, LTA4H, LTAP1, LTB, LTB4R, LTB4R2, LTBP1, LTBP2, LTBP3, LTBP4, LTBR, LTC4S, LTF, LTK, LTN1, LTO1, LTV1, LUC7L, LUC7L2, LUC7L3, LUM, LURAP1, LURAP1L, LUZP1,
LUZP2, LVRN, LXN, LY6D, LY6E, LY6G5B, LY6G5C, LY6K, LY75, LY86, LY9, LY96, LYAR, LYG2, LYL1, LYLDT1, LYN, LYNX1, LYNX1-SLURP2, LYPD1, LYPD2, LYPD3, LYPD5, LYPD6, LYPD6B,
LYPD8, LYPLA1, LYPLA2, LYPLAL1, LYRM1, LYRM2, LYRM4, LYRM7, LYRM9, LYSET, LYSMD1, LYSMD2, LYSMD3, LYSMD4, LYST, LYVE1, LYZ, LYZL2, LZIC, LZTFL1, LZTR1, LZTS2, LZTS3, M1AP, M6PR,
MAB21L1, MAB21L3, MAB21L4, MACC1, MACF1, MACIR, MACO1, MACROD1, MACROD2, MACROH2A1, MACROH2A2, MAD1L1, MAD2L1, MAD2L1BP, MAD2L2, MADCAM1, MADD, MAEA, MAEL, MAF1, MAFA, MAFB, MAFF, MAFG, MAFK,
MAG, MAGEA11, MAGEA12, MAGEB3, MAGEC1, MAGED1, MAGED2, MAGEE2, MAGEF1, MAGEH1, MAGI1, MAGI2, MAGI3, MAGIX, MAGOH, MAGOHB, MAGT1, MAIP1, MAJIN, MAK, MAK16, MAL, MAL2, MALL, MALRD1,
MALSU1, MALT1, MAMDC2, MAMDC4, MAML1, MAML2, MAML3, MAMLD1, MAMSTR, MAN1A1, MAN1A2, MAN1B1, MAN1C1, MAN2A1, MAN2A2, MAN2B1, MAN2B2, MAN2C1, MANBA, MANBAL, MANEA, MANEAL, MANF, MANSC1, MANSC4,
MAOA, MAOB, MAP10, MAP1A, MAP1B, MAP1LC3A, MAP1LC3B, MAP1LC3B2, MAP1S, MAP2, MAP2K1, MAP2K2, MAP2K3, MAP2K4, MAP2K5, MAP2K6, MAP2K7, MAP3K1, MAP3K10, MAP3K11, MAP3K12, MAP3K13, MAP3K14, MAP3K15, MAP3K2,
MAP3K20, MAP3K21, MAP3K3, MAP3K4, MAP3K5, MAP3K6, MAP3K7, MAP3K7CL, MAP3K8, MAP3K9, MAP4, MAP4K1, MAP4K2, MAP4K3, MAP4K4, MAP4K5, MAP6D1, MAP7, MAP7D1, MAP7D2, MAP7D3, MAP9, MAPDA, MAPK1, MAPK10,
MAPK11, MAPK12, MAPK13, MAPK14, MAPK15, MAPK1IP1L, MAPK3, MAPK4, MAPK6, MAPK7, MAPK8, MAPK8IP2, MAPK8IP3, MAPK9, MAPKAP1, MAPKAPK2, MAPKAPK3, MAPKAPK5, MAPKBP1, MAPRE1, MAPRE2, MAPRE3, MAPT, MARCHF1, MARCHF10,
MARCHF11, MARCHF2, MARCHF3, MARCHF4, MARCHF5, MARCHF6, MARCHF7, MARCHF8, MARCHF9, MARCKS, MARCKSL1, MARCOL, MARF1, MARK1, MARK2, MARK3, MARK4, MARS1, MARS2, MARVELD1, MARVELD2, MARVELD3, MAS1L, MASP1, MASP2,
MAST1, MAST2, MAST3, MAST4, MASTL, MAT1A, MAT2A, MAT2B, MATCAP1, MATCAP2, MATK, MATN2, MATN3, MATR3, MAU2, MAVS, MAX, MAZ, MB, MB21D2, MBD1, MBD2, MBD3, MBD3L1, MBD4,
MBD5, MBD6, MBIP, MBLAC1, MBLAC2, MBNL1, MBNL2, MBNL3, MBOAT1, MBOAT2, MBOAT7, MBP, MBTD1, MBTPS1, MBTPS2, MC1R, MC2R, MC3R, MC5R, MCAM, MCAT, MCC, MCCC1, MCCC2, MCEE,
MCEMP1, MCF2L, MCF2L2, MCFD2, MCIDAS, MCL1, MCM10, MCM2, MCM3, MCM3AP, MCM4, MCM5, MCM6, MCM7, MCM8, MCM9, MCMBP, MCMDC2, MCOLN1, MCOLN2, MCOLN3, MCPH1, MCRIP1, MCRIP2, MCRS1,
MCTP1, MCTP2, MCTS1, MCU, MCUB, MCUR1, MDC1, MDFI, MDFIC, MDGA1, MDGA2, MDH1, MDH1B, MDH2, MDK, MDM2, MDM4, MDN1, MDP1, MDS2, ME1, ME2, ME3, MEA1, MEAF6,
MEAK7, MECOM, MECP2, MECR, MED1, MED10, MED11, MED12L, MED13, MED13L, MED14, MED15, MED16, MED17, MED18, MED19, MED20, MED21, MED22, MED23, MED24, MED25, MED26, MED27, MED28,
MED29, MED30, MED31, MED4, MED6, MED7, MED8, MED9, MEDAG, MEF2A, MEF2B, MEF2C, MEF2D, MEFV, MEGF10, MEGF11, MEGF6, MEGF8, MEGF9, MEI1, MEIG1, MEIKIN, MEIOB, MEIOC, MEIS1,
MEIS2, MEIS3, MELK, MELTF, MEMO1, MEN1, MEOX1, MEOX2, MEP1A, MEPCE, MEPE, MERTK, MESD, MESP1, MESP2, MEST, MET, METAP1, METAP1D, METAP2, METRN, METRNL, METTL1, METTL13, METTL14,
METTL15, METTL16, METTL17, METTL18, METTL21A, METTL21C, METTL22, METTL23, METTL25, METTL25B, METTL26, METTL27, METTL2A, METTL2B, METTL3, METTL4, METTL5, METTL6, METTL8, METTL9, MEX3A, MEX3B, MEX3C, MFAP1, MFAP2,
MFAP3, MFAP3L, MFAP4, MFAP5, MFF, MFGE8, MFHAS1, MFN1, MFN2, MFNG, MFRP, MFSD1, MFSD11, MFSD12, MFSD2A, MFSD6, MFSD6L, MFSD8, MGA, MGAM, MGAT1, MGAT2, MGAT3, MGAT4A, MGAT4B,
MGAT4C, MGAT5, MGAT5B, MGLL, MGME1, MGMT, MGP, MGRN1, MGST1, MGST2, MGST3, MIA2, MIA3, MIB1, MIB2, MICAL1, MICAL2, MICAL3, MICALL1, MICALL2, MICB, MICOS10, MICOS10-NBL1, MICOS13, MICU1,
MICU2, MICU3, MID1, MID1IP1, MIDEAS, MIDN, MIEF1, MIEF2, MIEN1, MIER1, MIER2, MIER3, MIF, MIF4GD, MIGA1, MIGA2, MIIP, MILR1, MIMS1, MIMS2, MINAR1, MINDY1, MINDY2, MINDY3, MINDY4,
MINDY4B, MINK1, MINPP1, MIOS, MIOX, MIP, MIPEP, MIPOL1, MIR1915HG, MIR9-1HG, MIS12, MIS18A, MIS18BP1, MISFA, MISO1, MISP, MISP3, MITD1, MITF, MIX23, MIXL1, MKI67, MKKS, MKLN1, MKNK1,
MKNK2, MKRN1, MKRN2, MKRN2OS, MKRN3, MKS1, MKX, MLANA, MLC1, MLEC, MLF1, MLF2, MLH1, MLH3, MLIP, MLKL, MLLT1, MLLT10, MLLT11, MLLT3, MLLT6, MLNR, MLPH, MLST8, MLX,
MLXIP, MLXIPL, MLYCD, MMAA, MMAB, MMACHC, MMADHC, MMD, MME, MMEL1, MMGT1, MMP1, MMP10, MMP11, MMP12, MMP14, MMP15, MMP16, MMP17, MMP19, MMP2, MMP20, MMP21, MMP23B, MMP24,
MMP24OS, MMP25, MMP26, MMP28, MMP3, MMP7, MMP8, MMP9, MMRN1, MMRN2, MMS19, MMS22L, MMUT, MN1, MNAT1, MND1, MNMIP1, MNS1, MNT, MNX1, MOAP1, MOB1A, MOB1B, MOB2, MOB3A,
MOB3B, MOB3C, MOB4, MOCOS, MOCS1, MOCS2, MOCS3, MOGAT1, MOGAT2, MOGAT3, MOGS, MOK, MON1A, MON1B, MON2, MORC1, MORC2, MORC3, MORC4, MORF4L1, MORF4L2, MORN1, MORN2, MORN3, MORN4,
MORN5, MOSMO, MOSPD1, MOSPD2, MOSPD3, MOV10, MOV10L1, MOXD1, MPC1, MPC1L, MPC2, MPDU1, MPDZ, MPG, MPHOSPH10, MPHOSPH6, MPHOSPH8, MPHOSPH9, MPI, MPIG6B, MPLKIP, MPND, MPO, MPP1, MPP2,
MPP3, MPP4, MPP7, MPPE1, MPPED2, MPRIP, MPST, MPV17, MPV17L, MPV17L2, MPZ, MPZL1, MPZL2, MPZL3, MR1, MRAP, MRAS, MRC2, MRE11, MREG, MRFAP1, MRFAP1L1, MRGBP, MRGPRF, MRGPRX2,
MRI1, MRLN, MRM1, MRM2, MRM3, MRNIP, MRO, MROH1, MROH2A, MROH2B, MROH5, MROH6, MROH7, MROH8, MROH9, MRPL1, MRPL10, MRPL11, MRPL12, MRPL13, MRPL14, MRPL15, MRPL16, MRPL17, MRPL18,
MRPL19, MRPL2, MRPL20, MRPL21, MRPL22, MRPL24, MRPL27, MRPL28, MRPL3, MRPL30, MRPL32, MRPL33, MRPL34, MRPL35, MRPL36, MRPL37, MRPL38, MRPL39, MRPL4, MRPL40, MRPL41, MRPL42, MRPL43, MRPL44, MRPL45,
MRPL46, MRPL47, MRPL48, MRPL49, MRPL50, MRPL51, MRPL52, MRPL53, MRPL54, MRPL55, MRPL57, MRPL58, MRPL9, MRPS10, MRPS11, MRPS12, MRPS14, MRPS15, MRPS16, MRPS17, MRPS18A, MRPS18B, MRPS18C, MRPS2, MRPS21,
MRPS22, MRPS23, MRPS24, MRPS25, MRPS26, MRPS27, MRPS28, MRPS30, MRPS31, MRPS33, MRPS34, MRPS35, MRPS5, MRPS6, MRPS7, MRPS9, MRRF, MRS2, MRTFA, MRTFB, MRTO4, MS4A1, MS4A12, MS4A13, MS4A14,
MS4A15, MS4A18, MS4A2, MS4A3, MS4A4A, MS4A5, MS4A6A, MS4A7, MS4A8, MSANTD1, MSANTD2, MSANTD3, MSANTD4, MSC, MSGN1, MSH2, MSH3, MSH4, MSH5, MSH6, MSI2, MSL1, MSL2, MSL3, MSLN,
MSLNL, MSMB, MSMO1, MSMP, MSN, MSR1, MSRA, MSRB1, MSRB2, MSRB3, MSS51, MST1, MST1R, MSTO1, MSX1, MSX2, MT-ATP6, MT-ATP8, MT-CO1, MT-CO2, MT-CO3, MT-CYB, MT-ND1, MT-ND4, MT-ND4L,
MT-ND5, MT-ND6, MT1A, MT1B, MT1E, MT1F, MT1G, MT1H, MT1M, MT1X, MT2A, MTA1, MTA2, MTA3, MTAP, MTARC1, MTARC2, MTBP, MTCH1, MTCH2, MTCL1, MTCL2, MTCL3, MTCP1, MTDH,
MTERF1, MTERF2, MTERF3, MTERF4, MTF1, MTF2, MTFMT, MTFP1, MTFR1, MTFR1L, MTFR2, MTG1, MTG2, MTHFD1, MTHFD1L, MTHFD2, MTHFD2L, MTHFR, MTHFS, MTHFSD, MTIF2, MTIF3, MTLN, MTM1, MTMR1,
MTMR10, MTMR11, MTMR12, MTMR14, MTMR2, MTMR3, MTMR4, MTMR7, MTMR8, MTMR9, MTNAP1, MTNR1A, MTO1, MTOR, MTPAP, MTPN, MTR, MTRES1, MTREX, MTRF1, MTRF1L, MTRFR, MTRNR2L1, MTRNR2L11, MTRNR2L12,
MTRNR2L8, MTRR, MTSS1, MTSS2, MTTP, MTURN, MTUS1, MTUS2, MTX1, MTX2, MTX3, MUC1, MUC12, MUC13, MUC15, MUC16, MUC19, MUC2, MUC20, MUC21, MUC4, MUC5B, MUC6, MUL1, MUS81,
MUSK, MUSTN1, MUTYH, MVB12A, MVB12B, MVD, MVK, MVP, MX1, MX2, MXD1, MXD3, MXD4, MXI1, MXRA7, MXRA8, MYADM, MYB, MYBBP1A, MYBL1, MYBL2, MYBPC1, MYBPC2, MYBPH, MYC,
MYCBP, MYCBP2, MYCBPAP, MYCL, MYCN, MYCT1, MYD88, MYDGF, MYEF2, MYEOV, MYG1, MYH1, MYH10, MYH11, MYH14, MYH15, MYH2, MYH3, MYH6, MYH9, MYL11, MYL12A, MYL12B, MYL2, MYL3,
MYL4, MYL5, MYL6, MYL6B, MYL7, MYL9, MYLIP, MYLK, MYLK3, MYMK, MYMX, MYNN, MYO10, MYO15A, MYO15B, MYO16, MYO18A, MYO18B, MYO19, MYO1A, MYO1B, MYO1C, MYO1D, MYO1E, MYO1F,
MYO1G, MYO1H, MYO3A, MYO3B, MYO5A, MYO5B, MYO5C, MYO6, MYO7A, MYO7B, MYO9A, MYO9B, MYOC, MYOCD, MYOF, MYOG, MYOM1, MYOM2, MYOM3, MYORG, MYOT, MYOZ1, MYOZ2, MYOZ3, MYPN,
MYPOP, MYRF, MYRIP, MYSM1, MYT1, MYT1L, MYZAP, MZB1, MZF1, MZT1, MZT2A, MZT2B, N4BP1, N4BP2, N4BP2L1, N4BP2L2, N4BP3, NAA10, NAA15, NAA16, NAA20, NAA25, NAA30, NAA35, NAA38,
NAA40, NAA50, NAA60, NAA80, NAAA, NAALAD2, NAALADL1, NAALADL2, NAB1, NAB2, NABP1, NABP2, NACA, NACA2, NACAD, NACC1, NACC2, NADK, NADK2, NADSYN1, NAE1, NAF1, NAGA, NAGK, NAGLU,
NAGPA, NAGS, NAIF1, NALCN, NALF1, NALF2, NAMPT, NANOG, NANOS1, NANOS2, NANOS3, NANP, NANS, NAP1L1, NAP1L3, NAP1L4, NAPA, NAPB, NAPEPLD, NAPG, NAPRT, NARF, NARS1, NARS2, NASP,
NAT1, NAT10, NAT14, NAT16, NAT2, NAT9, NATD1, NAV1, NAV2, NAV3, NAXD, NAXE, NBAS, NBDY, NBEA, NBEAL1, NBEAL2, NBL1, NBN, NBPF1, NBPF11, NBPF12, NBPF14, NBPF15, NBPF19,
NBPF26, NBPF3, NBPF9, NBR1, NCALD, NCAM1, NCAM2, NCAPD2, NCAPD3, NCAPG, NCAPG2, NCAPH, NCAPH2, NCBP1, NCBP2, NCBP2AS2, NCBP2L, NCBP3, NCCRP1, NCDN, NCEH1, NCF2, NCF4, NCK1, NCK2,
NCKAP1, NCKAP1L, NCKAP5, NCKAP5L, NCKIPSD, NCLN, NCOA1, NCOA2, NCOA3, NCOA4, NCOA5, NCOA6, NCOA7, NCOR1, NCOR2, NCR1, NCR2, NCR3, NCR3LG1, NCS1, NCSTN, NDC1, NDC80, NDE1, NDEL1,
NDFIP1, NDFIP2, NDNF, NDOR1, NDP, NDRG1, NDRG2, NDRG3, NDRG4, NDST1, NDST2, NDST3, NDST4, NDUFA10, NDUFA11, NDUFA12, NDUFA13, NDUFA2, NDUFA3, NDUFA5, NDUFA6, NDUFA7, NDUFA8, NDUFA9, NDUFAB1,
NDUFAF1, NDUFAF2, NDUFAF3, NDUFAF4, NDUFAF5, NDUFAF6, NDUFAF7, NDUFAF8, NDUFB1, NDUFB10, NDUFB11, NDUFB2, NDUFB3, NDUFB4, NDUFB5, NDUFB6, NDUFB7, NDUFB8, NDUFB9, NDUFC1, NDUFC2, NDUFC2-KCTD14, NDUFS1, NDUFS2, NDUFS3,
NDUFS4, NDUFS5, NDUFS6, NDUFS7, NDUFS8, NDUFV1, NDUFV2, NDUFV3, NEB, NEBL, NECAB2, NECAB3, NECAP1, NECAP2, NECTIN1, NECTIN2, NECTIN3, NECTIN4, NEDD1, NEDD4, NEDD4L, NEDD8, NEDD8-MDP1, NEDD9, NEFH,
NEGR1, NEIL1, NEIL2, NEIL3, NEK1, NEK10, NEK11, NEK2, NEK3, NEK4, NEK5, NEK6, NEK7, NEK8, NEK9, NELFA, NELFB, NELFCD, NELFE, NELL2, NEMF, NEMP1, NEMP2, NENF, NEO1,
NES, NET1, NETO2, NEU1, NEU3, NEU4, NEURL1, NEURL1B, NEURL2, NEURL3, NEURL4, NEUROD2, NEUROD4, NEUROG3, NEXN, NF1, NF2, NFASC, NFAT5, NFATC1, NFATC2, NFATC2IP, NFATC3, NFATC4, NFE2,
NFE2L1, NFE2L2, NFE2L3, NFIA, NFIB, NFIC, NFIL3, NFIX, NFKB1, NFKB2, NFKBIA, NFKBIB, NFKBID, NFKBIE, NFKBIL1, NFKBIZ, NFRKB, NFS1, NFU1, NFX1, NFXL1, NFYA, NFYB, NFYC, NGDN,
NGEF, NGF, NGFR, NGLY1, NGRN, NHEJ1, NHERF1, NHERF2, NHLH2, NHLRC1, NHLRC2, NHLRC3, NHLRC4, NHP2, NHS, NHSL1, NHSL2, NHSL3, NIBAN1, NIBAN2, NIBAN3, NICN1, NICOL1, NID1, NID2,
NIF3L1, NIFK, NIM1K, NIN, NINJ1, NINJ2, NINL, NIP7, NIPA1, NIPA2, NIPAL1, NIPAL2, NIPAL3, NIPAL4, NIPBL, NIPSNAP1, NIPSNAP2, NIPSNAP3A, NIPSNAP3B, NISCH, NIT1, NIT2, NKAIN1, NKAIN2, NKAIN3,
NKAIN4, NKAP, NKAPD1, NKAPL, NKD1, NKD2, NKIRAS1, NKIRAS2, NKPD1, NKRF, NKTR, NKX1-2, NKX2-1, NKX2-2, NKX2-3, NKX2-5, NKX3-1, NKX3-2, NKX6-1, NLE1, NLGN1, NLGN2, NLGN3, NLK, NLN,
NLRC3, NLRC4, NLRC5, NLRP1, NLRP10, NLRP12, NLRP14, NLRP2, NLRP3, NLRP4, NLRP5, NLRX1, NMB, NMBR, NMD3, NME1, NME2, NME3, NME4, NME5, NME6, NME7, NME9, NMI, NMNAT1,
NMNAT2, NMRAL1, NMRK1, NMT1, NMT2, NMU, NMUR1, NMUR2, NNMT, NNT, NOA1, NOAZFP, NOB1, NOBOX, NOC2L, NOC3L, NOC4L, NOCT, NOD1, NOD2, NOG, NOL10, NOL11, NOL12, NOL3,
NOL4, NOL4L, NOL6, NOL7, NOL8, NOL9, NOLC1, NOM1, NOMO1, NOMO3, NONO, NOP10, NOP14, NOP16, NOP2, NOP53, NOP56, NOP58, NOP9, NOPCHAP1, NOS1, NOS1AP, NOS3, NOSIP, NOSTRIN,
NOTCH1, NOTCH2, NOTCH2NLA, NOTCH3, NOTCH4, NOTO, NOTUM, NOVA1, NOVA2, NOX4, NOX5, NOXA1, NOXO1, NPAS1, NPAS2, NPAS3, NPAS4, NPAT, NPB, NPC1, NPC2, NPDC1, NPEPL1, NPEPPS, NPFF,
NPFFR1, NPFFR2, NPHP1, NPHP3, NPHP4, NPHS1, NPHS2, NPIPB2, NPIPB8, NPL, NPLOC4, NPM1, NPM2, NPM3, NPNT, NPPA, NPPB, NPPC, NPR1, NPR2, NPR3, NPRL2, NPRL3, NPS, NPSR1,
NPTN, NPTX1, NPTX2, NPTXR, NPW, NPY, NPY1R, NPY2R, NPY5R, NQO1, NQO2, NR0B1, NR0B2, NR1D1, NR1D2, NR1H2, NR1H3, NR1H4, NR1I2, NR1I3, NR2C1, NR2C2, NR2C2AP, NR2E3, NR2F1,
NR2F2, NR2F6, NR3C1, NR3C2, NR4A1, NR4A2, NR4A3, NR5A2, NR6A1, NRAP, NRARP, NRAS, NRBF2, NRBP1, NRBP2, NRCAM, NRDC, NRDE2, NREP, NRF1, NRG1, NRG2, NRG3, NRG4, NRGN,
NRIP1, NRIP2, NRIP3, NRK, NRL, NRM, NRN1, NRN1L, NRP1, NRP2, NRSN1, NRSN2, NRTN, NRXN1, NRXN2, NRXN3, NSA2, NSD1, NSD2, NSD3, NSDHL, NSFL1C, NSG1, NSG2, NSL1,
NSMAF, NSMCE1, NSMCE2, NSMCE3, NSMCE4A, NSMF, NSRP1, NSUN2, NSUN3, NSUN4, NSUN5, NSUN6, NSUN7, NT5C, NT5C1A, NT5C2, NT5C3A, NT5C3B, NT5DC1, NT5DC2, NT5DC3, NT5E, NT5M, NTAN1, NTAQ1,
NTF3, NTF4, NTHL1, NTM, NTMT1, NTN1, NTN3, NTN4, NTNG1, NTNG2, NTPCR, NTRK1, NTRK2, NTRK3, NTS, NTSR2, NUAK1, NUAK2, NUB1, NUBP1, NUBP2, NUBPL, NUCB1, NUCB2, NUCKS1,
NUCLEOLIN, NUDC, NUDCD1, NUDCD2, NUDCD3, NUDT1, NUDT11, NUDT12, NUDT13, NUDT14, NUDT15, NUDT16, NUDT16L1, NUDT17, NUDT18, NUDT19, NUDT2, NUDT21, NUDT22, NUDT3, NUDT4, NUDT4B, NUDT5, NUDT6, NUDT7,
NUDT8, NUDT9, NUF2, NUFIP1, NUFIP2, NUGGC, NUMA1, NUMB, NUMBL, NUP107, NUP133, NUP153, NUP155, NUP160, NUP188, NUP205, NUP210, NUP210L, NUP214, NUP35, NUP37, NUP42, NUP43, NUP50, NUP54,
NUP58, NUP62, NUP85, NUP88, NUP93, NUP98, NUPR1, NUS1, NUSAP1, NUTF2, NUTM1, NVL, NWD1, NXF1, NXF5, NXN, NXNL2, NXPE1, NXPE2, NXPE3, NXPH3, NXPH4, NXT1, NXT2, NYAP1,
OARD1, OAS1, OAS2, OAS3, OASL, OAT, OAZ1, OAZ2, OAZ3, OBI1, OBSCN, OBSCN-AS1, OBSL1, OCA2, OCC1, OCEL1, OCIAD1, OCIAD2, OCLN, OCRL, ODAD1, ODAD2, ODAD3, ODAD4, ODAM,
ODAPH, ODC1, ODF1, ODF2, ODF2L, ODR4, OFCC1, OFD1, OGA, OGDH, OGDHL, OGFOD1, OGFOD2, OGFOD3, OGFR, OGFRL1, OGG1, OGN, OGT, OIP5, OLA1, OLAH, OLFM1, OLFM2, OLFM3,
OLFM4, OLFML1, OLFML2A, OLFML2B, OLFML3, OLIG2, OLR1, OMA1, OMD, OMG, OMP, ONECUT1, ONECUT2, OOEP, OOSP3, OPA1, OPA3, OPALIN, OPHN1, OPLAH, OPN1SW, OPN3, OPN5, OPRD1, OPRK1,
OPRL1, OPTN, OR10A6, OR10A7, OR10J1, OR10J3, OR10P1, OR10S1, OR10T2, OR13C2, OR13G1, OR13J1, OR14J1, OR1E1, OR1J4, OR1Q1, OR1S1, OR2A14, OR2A2, OR2AG2, OR2AJ1, OR2AT4, OR2F1, OR2F2, OR2I1,
OR2J3, OR2L13, OR2T11, OR3A1, OR4C3, OR4D1, OR4D6, OR4D9, OR4F15, OR4F6, OR4K2, OR4K5, OR4M1, OR51B4, OR51B5, OR51D1, OR51E2, OR51F2, OR51H1, OR51J1, OR51S1, OR51T1, OR51V1, OR52A1, OR52B6,
OR52K1, OR52N2, OR52Z1, OR56B1, OR5A2, OR5AU1, OR5C1, OR6B1, OR6C6, OR6K3, OR6N1, OR6P1, OR6Q1, OR6V1, OR7A5, OR7C1, OR7D2, OR8A1, OR8B2, OR8B3, OR8D1, OR8D4, OR8I2, OR8K3, OR8K5,
OR8S1, OR8U3, OR9K2, OR9Q1, ORAI1, ORAI2, ORAI3, ORC1, ORC2, ORC3, ORC4, ORC5, ORC6, ORM1, ORMDL1, ORMDL2, ORMDL3, OS9, OSBP, OSBP2, OSBPL10, OSBPL11, OSBPL1A, OSBPL2, OSBPL3,
OSBPL5, OSBPL6, OSBPL7, OSBPL8, OSBPL9, OSCAR, OSCP1, OSER1, OSGEP, OSGEPL1, OSGIN1, OSGIN2, OSM, OSMR, OSR1, OSR2, OST4, OSTC, OSTF1, OSTM1, OTOA, OTOF, OTOG, OTOGL, OTOP2,
OTOR, OTP, OTUB1, OTUB2, OTUD1, OTUD3, OTUD4, OTUD5, OTUD6B, OTUD7A, OTUD7B, OTULIN, OTULINL, OTX1, OVCA2, OVCH1, OVGP1, OVOL1, OVOL2, OXA1L, OXCT1, OXLD1, OXNAD1, OXR1, OXSM,
OXSR1, OXT, OXTR, P2RX1, P2RX2, P2RX4, P2RX5, P2RX6, P2RY1, P2RY12, P2RY14, P2RY2, P2RY6, P2RY8, P3H1, P3H2, P3H3, P3H4, P4HA1, P4HA2, P4HA3, P4HB, P4HTM, PA2G4, PAAF1,
PAAT, PABIR1, PABIR2, PABPC1, PABPC1L, PABPC4, PABPC4L, PABPC5, PABPN1, PACC1, PACRG, PACRGL, PACS1, PACS2, PACSIN1, PACSIN2, PACSIN3, PADI1, PADI2, PADI4, PAEP, PAF1, PAFAH1B1, PAFAH1B2, PAFAH1B3,
PAFAH2, PAG1, PAGR1, PAH, PAICS, PAIP1, PAIP2, PAIP2B, PAK1, PAK1IP1, PAK2, PAK3, PAK4, PAK5, PAK6, PALB2, PALD1, PALLD, PALM, PALM2AKAP2, PALM3, PALMD, PALS1, PALS2, PAM,
PAM16, PAMR1, PAN2, PAN3, PANK1, PANK2, PANK3, PANK4, PANO1, PANX1, PANX2, PAOX, PAPLN, PAPOLA, PAPOLG, PAPPA, PAPPA2, PAPSS1, PAPSS2, PAQR3, PAQR4, PAQR5, PAQR7, PAQR8, PAQR9,
PARD3, PARD3B, PARD6A, PARD6B, PARD6G, PARG, PARK7, PARL, PARM1, PARN, PARP1, PARP10, PARP11, PARP12, PARP14, PARP15, PARP16, PARP2, PARP3, PARP4, PARP6, PARP8, PARP9, PARPBP, PARS2,
PARVA, PARVB, PARVG, PASK, PATJ, PATL1, PATL2, PATZ1, PAWR, PAX2, PAX5, PAX6, PAX8, PAX9, PAXBP1, PAXIP1, PAXX, PBDC1, PBK, PBLD, PBRM1, PBX1, PBX2, PBX3, PBX4,
PBXIP1, PC, PCBD1, PCBD2, PCBP1, PCBP2, PCBP3, PCBP4, PCCA, PCCB, PCDH1, PCDH10, PCDH12, PCDH15, PCDH18, PCDH20, PCDH7, PCDH9, PCDHA1, PCDHA10, PCDHA12, PCDHA3, PCDHA4, PCDHA6, PCDHA8,
PCDHAC1, PCDHAC2, PCDHB13, PCDHB14, PCDHB16, PCDHB4, PCDHB6, PCDHGA1, PCDHGA10, PCDHGA11, PCDHGA12, PCDHGA2, PCDHGA3, PCDHGA7, PCDHGA8, PCDHGB1, PCDHGB2, PCDHGC3, PCDHGC4, PCDHGC5, PCED1A, PCED1B, PCF11, PCGF1, PCGF2,
PCGF3, PCGF5, PCGF6, PCID2, PCIF1, PCK1, PCK2, PCLAF, PCLO, PCM1, PCMT1, PCMTD1, PCMTD2, PCNA, PCNP, PCNT, PCNX1, PCNX2, PCNX3, PCNX4, PCOLCE, PCOLCE2, PCSK1, PCSK1N, PCSK2,
PCSK4, PCSK5, PCSK6, PCSK7, PCSK9, PCTP, PCYOX1, PCYOX1L, PCYT1A, PCYT1B, PCYT2, PDAP1, PDCD1, PDCD10, PDCD11, PDCD1LG2, PDCD2, PDCD2L, PDCD4, PDCD5, PDCD6, PDCD6IP, PDCD7, PDCL, PDCL3,
PDE10A, PDE11A, PDE12, PDE1A, PDE1B, PDE1C, PDE2A, PDE3A, PDE3B, PDE4A, PDE4B, PDE4C, PDE4D, PDE4DIP, PDE5A, PDE6A, PDE6B, PDE6D, PDE6G, PDE7A, PDE7B, PDE8A, PDE8B, PDE9A, PDF,
PDGFA, PDGFB, PDGFC, PDGFD, PDGFRA, PDGFRB, PDGFRL, PDHA1, PDHA2, PDHB, PDHX, PDIA3, PDIA4, PDIA5, PDIA6, PDIK1L, PDK1, PDK2, PDK3, PDK4, PDLIM1, PDLIM2, PDLIM3, PDLIM4, PDLIM5,
PDLIM7, PDP1, PDP2, PDPK1, PDPR, PDRG1, PDS5A, PDS5B, PDSS1, PDSS2, PDXDC1, PDXK, PDXP, PDYN, PDZD11, PDZD2, PDZD7, PDZD8, PDZD9, PDZK1, PDZK1IP1, PDZRN3, PDZRN4, PEA15, PEAK1,
PEAK3, PEAR1, PEBP1, PEBP4, PECAM1, PECR, PEDS1, PEDS1-UBE2V1, PEF1, PEG10, PELI1, PELI2, PELI3, PELO, PELP1, PEMT, PEPD, PER1, PER2, PER3, PERCC1, PERM1, PERP, PES1, PET100,
PET117, PEX1, PEX10, PEX11A, PEX11B, PEX11G, PEX12, PEX13, PEX14, PEX16, PEX19, PEX2, PEX26, PEX3, PEX39, PEX5, PEX5L, PEX6, PEX7, PF4, PFAS, PFDN1, PFDN2, PFDN4, PFDN5,
PFDN6, PFKFB1, PFKFB2, PFKFB3, PFKFB4, PFKL, PFKM, PFKP, PFN1, PFN2, PFN3, PFN4, PGAM1, PGAM2, PGAM5, PGAP1, PGAP2, PGAP3, PGAP4, PGAP6, PGBD1, PGBD2, PGBD3, PGBD4, PGBD5
